GO term: mitochondrial electron transport, NADH to ubiquinone
Species: Candida albicans SC5314
Database: Gene Ontology annotations
Description: The transfer of electrons from NADH to ubiquinone that occurs during oxidative phosphorylation.
Identifier: GO:0006120
Synonyms: oxidative phosphorylation, NADH to ubiquinone
Parent terms: is a aerobic electron transport chain; part of mitochondrial ATP synthesis coupled electron transport
Aspect: biological process
Evidence codes: IBA biological aspect of ancestor; IEA electronic annotation; ISS sequence or structural similarity

Genes annotated directly (9):
- NAD1 (NADH dehydrogenase subunit 1): acts upstream of or within, ISS PMID:15449175
- CAALFM_C602740WA (uncharacterized protein): acts upstream of or within, IEA
- NAD4L (NADH dehydrogenase subunit 4L): acts upstream of or within, ISS PMID:15449175
- NAD4 (NADH dehydrogenase subunit 4): acts upstream of or within, ISS PMID:15449175
- NAD3 (NADH dehydrogenase subunit 3): acts upstream of or within, ISS PMID:15449175
- NAD5 (NADH dehydrogenase subunit 5): acts upstream of or within, ISS PMID:15449175
- NAD2 (NADH dehydrogenase subunit 2): acts upstream of or within, ISS PMID:15449175
- NAD6 (NADH dehydrogenase subunit 6): acts upstream of or within, ISS PMID:15449175
- CAALFM_CR02620CA (uncharacterized protein): acts upstream of or within, IEA

Genes annotated directly: involved in, IBA (4):
CAALFM_C101630WA, CAALFM_C109020WA, CAALFM_C208650WA, NUC2
